EEG with series of focal spikes
Homo sapiens, Human Phenotype Ontology gene annotations

Focal spikes occurring for several seconds.

Identifier: HP:0011194
Parent terms: is a EEG with focal spikes

Genes with this phenotype in their diseases (1):
- SYT1 (synaptotagmin 1): Infantile hypotonia-oculomotor anomalies-hyperkinetic movements-developmental delay syndrome (ORPHA:522077, occasional)
